ketoconazole
Homo sapiens, DSigDB

Evidence: approved drug, PubChem bioassay activity

Targets (24):
- ADRA2A (adrenoceptor alpha 2A): IC50 19.783 uM
- ADRA2B (adrenoceptor alpha 2B): IC50 18.047 uM
- CHRM2 (cholinergic receptor muscarinic 2): IC50 26.346 uM
- CYP11B1 (cytochrome P450 family 11 subfamily B member 1): IC50 0.127 uM; IC50 0.224 uM
- CYP11B2 (cytochrome P450 family 11 subfamily B member 2): IC50 0.067 uM; IC50 0.081 uM
- CYP17A1 (cytochrome P450 family 17 subfamily A member 1): IC50 0.026 uM; Ki 0.038 uM; IC50 0.065 uM; IC50 0.072 uM
- CYP19A1 (cytochrome P450 family 19 subfamily A member 1): IC50 0.04 uM; IC50 0.06 uM; Ki 0.4 uM; IC50 0.8 uM
- CYP1A2 (cytochrome P450 family 1 subfamily A member 2)
- CYP24A1 (cytochrome P450 family 24 subfamily A member 1): IC50 0.126 uM; IC50 0.312 uM; IC50 0.52 uM
- CYP2C19 (cytochrome P450 family 2 subfamily C member 19)
- CYP2C9 (cytochrome P450 family 2 subfamily C member 9): Potency 25.1189 uM
- CYP2D6 (cytochrome P450 family 2 subfamily D member 6 (gene/pseudogene))
- CYP3A4 (cytochrome P450 family 3 subfamily A member 4): IC50 0.004 uM; IC50 0.011 uM; IC50 0.013 uM; IC50 0.016 uM
- CYP51A1 (cytochrome P450 family 51 subfamily A member 1): Kd 0.11 uM; IC50 0.19 uM; Kd 8.0 uM
- HRH2 (histamine receptor H2): IC50 21.872 uM
- KCNH2 (potassium voltage-gated channel subfamily H member 2): IC50 1.9 uM; IC50 1.90546 uM
- OPRD1 (opioid receptor delta 1): IC50 12.797 uM
- SLC6A2 (solute carrier family 6 member 2): IC50 24.203 uM
- SLC6A3 (solute carrier family 6 member 3): IC50 23.517 uM
- SLC6A4 (solute carrier family 6 member 4): IC50 0.531 uM
- SNCA (synuclein alpha): Potency 3.1623 uM
- TACR2 (tachykinin receptor 2): IC50 17.243 uM
- TBXAS1 (thromboxane A synthase 1): IC50 2.165 uM
- TDP1 (tyrosyl-DNA phosphodiesterase 1): Potency 7.0795 uM; Potency 15.8489 uM
